GO term: cell projection
Species: Rattus norvegicus
Database: Gene Ontology annotations
Description: A prolongation or process extending from a cell, e.g. a flagellum or axon.
Identifier: GO:0042995
Synonyms: cellular projection
Parent terms: is a cellular anatomical structure
Child terms with annotated genes: plasma membrane bounded cell projection (2671); stereocilia tip-link density (3)
Aspect: cellular component
Further genes annotated only to more specific terms: 2668
Evidence codes: IDA direct assay; ISS sequence or structural similarity

Genes annotated directly (6):
- Avil (advillin): located in, IDA PMID:11849295
- Cd44 (CD44 molecule): located in, ISS
- Laptm4b (lysosomal protein transmembrane 4 beta): located in, ISS
- Pdpn (podoplanin): located in, ISS
- Pitpnm3 (PITPNM family member 3): located in, IDA PMID:10022914
- Ptk2b (protein tyrosine kinase 2 beta): located in, IDA PMID:10022914
